Organism: Homo sapiens
Source: Enrichr library Enrichr Users Contributed Lists 2020
Set type: gene lists contributed by users
Resource: https://maayanlab.cloud/Enrichr

Genes (427):
LDLR, RBBP8, EGLN1, HTT, INHBA, PSMB10, PRNP, BIRC3, ITGAX, PGF, CCR2, NFKB1, ATF3, PYHIN1, MRC1, GFI1, PTPRC, DUSP1, PARP9, PF4, NR4A1, NFKBIZ, ERN1, NOD1, TNFSF10,
BTG2, CCL2, CSF1, TNC, TGFB3, PNPLA8, CEACAM7, FOXO3, NOTCH1, RARG, RAP1BL, TNFRSF1A, TET2, VEGFA, IL23A, CCL3, RBPJ, KDM3A, STAT2, PSG9, CCL3L3, FCER1G, GAB2, HDC, THBS4,
XIAP, EBI3, ANKRD17, ZFYVE16, TIRAP, GPC1, BCL3, F10, RETN, LTB4R, CEBPD, GNA13, NFE2L2, EZR, TRAF3IP2, TNFSF14, BCL2L1, CDKN1B, COPA, ADORA2B, TGM2, CASP8, LIPE, EIF4E, SERTAD1,
TIPE2, CXCL10, TNFRSF8, UBA7, IL36A, IRF9, MDM2, PSG1, CDK5R1, THBS1, MAPK3, F3, ARNT, KDM6B, KLF6, ANPEP, CD69, DRD1, IL15, ARG1, NPLOC4, TCF4, ISG15, RAP1B, N4BP1,
BACH1, LCN2, SYVN1, TYK2, SMAD4, RELA, CCL3L1, CTSV, BSG, IFIT2, TICAM1, S100A8, CCL18, ADORA3, MMP14, SMAD7, FAS, CSF2RB, OSM, PTTG1, NFKBIA, PLAC8, JAK3, MAP2K1, DUSP5,
TNFRSF9, PSG4, PPARD, JUND, ZC3H12A, PTAFR, IRAK3, HSPA1A, PTPN2, APP, RASSF1, MIF, PLAT, DNAJB4, CXCL1, CSF2, SPHK1, LY6E, CCL22, LGALS3, MVP, MSR1, GAPDH, BCL2L11, REL,
FOS, IRF4, USP41P, HMOX1, SAMSN1, RICTOR, TLR8, IL1A, CLU, CX3CL1, KDM5B, IFNB1, IFIH1, BCL10, TREX1, POU2F2, C3, PLAGL2, ARID5A, KAT5, ADORA2A, SPP1, PML, RIPK3, HSPA1B,
CTSL, VHL, NFKB2, NOD2, CLEC6A, IKBKE, TANK, PTGES, SLC16A3, TSLP, ITGAV, PLAUR, S100A10, GIPR, BIRC8, ZFP36, PAF1, CASP1, HBP1, VDR, FOSL2, MAP2K4, BCL6, JAK1, AHR,
ACOD1, MAP3K8, GDF15, MYD88, GAB4, RB1CC1, JAK2, PDE4B, STK40, TAPBP, SAT1, SIN3B, NOS2, GPR132, SOD2, CD14, POR, CLIC4, RARA, FOSB, PSG6, LIPG, FABP5, NFKBIE, LGALS8,
ING2, CFLAR, AKT2, MAML1, NLRC5, LIF, FMR1, CEBPE, SOCS3, C5, DNAJB6, RIPK2, NEK6, RHOB, MAX, KLF3, PSEN2, PPP1R15A, NLRP3, CRY2, TLR3, CISH, PROCR, C3AR1, RNASE3,
PELI1, PKM, ETS2, CD86, UFD1, SPTLC2, LYN, FCGR2A, IL18, HBEGF, RAMP3, SDC1, TGFB1, IL4R, PTGER2, PTGS2, THBD, NPC2, FBXL5, B3GNT2, TNFRSF1B, ANXA2P2, MAP3K14, IL10, JUNB,
ID2, MNDA, TLR9, LRPAP1, BNIP3L, ITGB2, SELE, CLEC10A, CTNNB1, PIM1, CEACAM6, TSC22D3, EIF2AK2, TSC22D1, CEBPB, STAT3, TREM1, PSG8, CTSC, MXI1, ZBP1, MCOLN2, IL10RA, TRAF6, CXCL3,
NR4A2, HMGA1, B2M, YWHAZ, PNPT1, AMBP, CSF3, TCIM, ERO1A, IL6, RELB, NFATC1, SOCS1, FOSL1, HTATIP2, SYK, PRDM1, CEACAM1, BRAF, BMPR2, FTH1, IRF7, NFIL3, NR1H2, RBM5,
NUPR1, FABP4, ANXA2, AXL, PSG7, FCGR1BP, NR3C1, HDAC5, IRAK2, ABCA1, TNFAIP3, ELK1, PF4V1, KAT2B, EP300, MAP3K1, PSMB8, SQSTM1, IL2RB, ELL, ACVRL1, MCL1, C5AR2, SPHK2, DAXX,
SLPI, IL27, RNASE2, IRF5, SLC39A4, NR1D1, CD47, RUNX2, PTTG3P, USF1, RALA, CFB, LITAF, CCND2, PSMB9, MAPK9, USP18, STAT1, IL11, MMP9, TNFSF13B, NOTCH2, IL1R1, FCGR1A, SERPINE1,
CDKN1A, RAC2, HSPA5, IL36G, TIAM1, NDRG1, RLIM, GTF2B, TOLLIP, IL1B, PSG3, FABP5P3, CREM, TIMP1, IFNAR1, PPP2CA, ADM, IRF1, SELENOS, JUN, CNOT7, SNAI1, CEACAM5, NCSTN, GJA1,
CCL5, CTSZ, S1PR1, FLT3LG, C5AR1, NFKBIB, FYN, CD44, AEBP1, CXCL2, PTTG2, POLDIP3, IRF2, IL2RG, IL33, SRC, TBK1, CCR4, HDAC1, CCR1, PTPRJ, HIF1A, GRN, CD40, STAT5A,
TRIM21, IL1RN

Set: Macrophages up regulated challenge bar p>0.005 and folds >1.5
